Organism: Mus musculus
Source: Enrichr library TargetScan microRNA 2017
Set type: predicted targets of a microRNA
Resource: http://www.targetscan.org/

Genes (1481):
Lfng, Col26a1, Spag17, Nckipsd, Itpk1, Mpz, Otp, Gsk3b, Zbtb39, Npas3, Prkag3, Inhbe, Arfip2, Por, Limk1, Tmem63b, Rab1b, Fkbp8, Wtip, Ptprb, Cbarp, Atp8b1, Mtf1, Dnajc5g, Pum2, Adamts17,
Slc24a2, Tmbim6, Slc47a1, Wnt11, Atp2a2, Naga, Disp3, Hsd17b8, Synpo, Prx, Ptpn7, Dnmt3b, Rasl10b, Arhgap1, Rap1gap2, Tmf1, Mvb12b, Pin4, Dcp2, Acan, Ank, Cacna1d, Tmem200b, Nlgn2, Sec11a,
Hif1an, Ache, Zdhhc22, L3mbtl4, Gipc1, Myo16, Mybl2, Pgam1, Inpp4a, C1QTNF8, Nxt2, Adcy1, Ak2, Mnt, Rbsn, Cacnb1, Vsig10, Wipf3, Il31, Ube2z, Bahd1, Dennd2c, Dazap1, Limk2, Tmem254,
Fmod, Slc16a7, Nsd2, Arf1, Zfp1, Cacna1g, Nfatc2ip, Fcmr, Adra1d, Trip11, Hmg20a, Slc25a1, Tspan9, Palm, Asic1, Anapc11, Spry3, Adamts3, Tmem151b, Aph1a, Dok4, Rcc2, Hapln1, Tmem250, Mcmbp,
Rab7, Rac1, Agap3, Ppat, Ganc, Slc5a9, Mxd4, Pou2f2, Hap1, Pcsk9, Atg14, Mims1, Basp1, TMEM189-UBE2V1, Psmb7, Lin28b, Mllt1, Ltc4s, Usp4, Ccdc22, Sorcs1, Stat6, Mfn2, Ctps1, Cdip1,
Lzts1, Galnt17, Heg1, Adcyap1, Kctd10, Pdap1, Dmrt3, Sf3b3, Man1c1, Snx21, Unc13a, Tbk1, Sbk1, Gpbp1, Elavl1, Pomt2, Timp3, St3gal4, Ccdc6, Tmod3, Dok6, Lgi2, Il11, Tanc2, Ltn1,
Ttc9, Hipk3, Abtb2, Usp13, Pcdh9, Glp1r, Strn, Dnali1, Dazap2, Dync1li2, Tbx15, Lpin3, E2f3, Tmem98, Arl14ep, Nf1, Lrrc55, Cep104, Sox3, Mapk7, Ptprf, Crb3, H6pd, Tmco4, Carhsp1,
Ube2e2, Rab11fip4, Ppp1r18, Tmem209, C7ORF43, Vmac, Polr3b, Myom3, Zbtb44, Qars1, Celf1, Gabbr1, Efna3, Cdh1, Stx6, C11ORF68, Ypel2, Pxdn, Herc4, Zfp689, Emp2, SLC2A14, Gnmt, KIAA0368, Nyx,
Xpo5, Tmem182, Mylip, Senp8, Tram2, Slc13a3, Dcun1d5, Plagl2, Serpina5, Rbfa, Sdhd, Eda, Eif5, Prima1, Mob2, Psen1, Polr2f, Phf19, Pomc, Igf2, Fosb, Evl, Cdc42ep4, Rps6ka2, Prrc1,
Glg1, Prkcb, Cd164l2, Septin11, Tns1, Gimap6, Fam169b, Dgcr2, Mprip, Ptp4a1, Ppp1r16b, Pip4k2c, KIAA0825, Arl6ip4, Ak4, Drg2, Grip1, Opa1, Trim37, Neurl1a, Flt1, Zfp652, Ell, Rims4, Ssx2ip,
Naa50, Pex5, Maged2, Sorcs2, Cnga3, Nup50, Vapb, Otud4, Gps1, Slc1a5, Vstm2b, Nrcam, Nyap1, Zfp407, Cnnm4, Bsn, Alpk3, Cep44, Mxra7, Caln1, Selenoi, Inppl1, Hmgxb3, Elfn2, Kpna6,
Ythdf3, Pla2r1, Lrig1, Mmp11, Tbc1d30, Nos1ap, Bloc1s6, Gpcpd1, Opa3, Pde7b, Lrrc15, Plxna1, Zbtb4, Adcy5, Grb10, Fev, Ssc4d, Trim35, Rassf2, Ubiad1, Gata2, Trim58, Ncor2, Nup210, Ces4a,
Shc3, Dusp4, Atg101, Pacsin1, Sptbn4, Vps13d, Tango6, Afap1l1, Itga3, Myh9, Mmp25, Stim1, Dclk2, Ferd3l, C6ORF106, Tnks2, Jdp2, Oip5, Aak1, Stk35, Ago4, Lyzl6, Eif4ebp2, Amer1, Pcif1,
Bbs1, Zfp740, Phlda1, Avpr1a, Rnf152, Miga1, Tcf3, Hoxc13, APCDD1L, Trim9, Zcchc14, Rab9b, Capn15, Hcn4, Pbx2, Exoc4, Pde11a, Adam12, Osmr, Mfrp, Agpat3, S1pr3, Chst13, Deaf1, Iffo1,
Dusp3, Actr8, Tspo2, Bltp3a, Cables1, Akap7, Klf5, Plekhg5, Aamp, Ccdc149, Nptx1, Otud7b, Dffb, Efna2, Pgrmc2, Syngr3, Stimate, Cbx2, Itch, Ube2d1, Yeats2, Ccdc93, Cd248, Acad8, Kank4,
Ddx6, Lig3, Zfp341, Fsd1l, Sh3pxd2a, Zfp46, Lhx8, Ephb1, Med14, Arhgef12, Gga2, Mical3, Clgn, Ndst1, Slc16a6, Isy1, Creg1, Rph3a, Slc9a1, Reps2, Sar1b, Surf4, Fam199x, Col11a2, Tulp4,
Abcd1, Phospho1, Elfn1, Syncrip, Lrp2, Chrna4, Dkk2, Celsr1, Crtc1, Zmynd8, Snn, Zfp768, Nr2c2, Ipo7, Lztfl1, Pak6, Ahrr, Flot1, Nrg3, Colgalt1, C2ORF68, Kctd7, C14ORF28, KIAA0355, Wee1,
E2f2, Tspan15, Bach2, Nrl, Kctd3, Prom1, C21ORF62, Phlpp2, Zfc3h1, Ubald2, Ep300, Pard6b, Rbm19, Dennd1b, Serac1, Lox, Macroh2a2, Ipo11, Hnrnpul2, Cfap184, Pym1, Zmym2, Abcf1, Triap1, Kdelr2,
Gpr107, Rnf38, Grsf1, Zfp771, Slc60a1, Medag, Lyzl4, Cacna1i, Hic2, C15ORF38-AP3S2, Myo19, Ptov1, Kctd20, Cacng7, C19ORF47, Sgip1, Gdap1l1, Foxp3, Eogt, Sap30l, Scn2b, Gfra1, Calml4, Dph5, Igf1r,
Rasal2, Bdh1, Dctd, Sat2, Socs1, Osbpl7, Ncs1, Fam168b, Celf5, Wdr48, Pisd, Lamc1, Focad, Oas2, Dbh, Plag1, Has3, Strbp, Sspn, Slc8a2, Fbrs, Slc43a2, Atosb, Zcchc24, Sema5a,
Chka, Gtpbp1, Matn1, Prok1, Taf4, Shisa6, Sorbs1, Ppp2r5e, Nhlrc3, Kirrel3, Tbc1d4, Ctsb, Mobp, Ksr2, Dusp8, Tmprss11a, Atrnl1, Secisbp2l, Xkr7, Agpat1, Fbxo44, Cx3cl1, Foxl1, Nfatc4, Minar1,
Gnaq, Speg, Cdkn1b, Fgf11, Colq, Mapk14, Tspan11, Sel1l, Nell2, Prcd, RBM23, Igfbp5, Ints7, Sap30bp, Iqce, Emc8, Nacc1, Lep, Sike1, Cenpo, Rhbdl3, Ccny, Mpped2, Pafah1b2, Treml2,
Tgm4, Begain, Gpc1, C16ORF82, Nsd1, Bet1l, Lair1, Efr3b, Lmx1b, Lrrk1, Zfp346, CHST6, Trabd, Arhgap44, Nrbf2, Angel1, Cpeb2, Trp73, Cit, Vcf1, Fsd1, Chst3, R3hdm1, Reep3, Sp1,
Stard3nl, Ngfr, Pdia3, Ttyh3, Ankib1, Adora3, Aptx, Bag3, L2hgdh, Cbx6, Vps37c, Ier5, Thra, Lrrc20, Adra2a, Fyttd1, Zfp24, Nudt16, Bmf, Kctd21, Syt7, Luzp1, Pi15, Slc31a2, Tmprss15,
Oxnad1, Prkca, Fam114a2, Entpd5, Xkr4, Mapkap1, Tmem215, Sh3bp5l, Klf13, Nfe2l1, Aifm2, Rspo4, Ppm1b, Ephx3, Sec14l1, Prtg, Nynrin, Mast3, Sost, Tbc1d23, Frmd8, Meak7, Gldc, Sash1, Angptl2,
Tspan18, Hspa12a, Mmp24, Arfgef2, Hectd2, Tgfb2, Cab39l, Plcb1, Slc6a1, Miip, Klf3, Micos10, Ier3, Sema6c, Mapk8ip3, Syf2, Ppm1h, Lypd6b, Dclre1b, Ezh1, Gm50487, Nyap2, Hgf, SLC22A31, Gramd1a,
Tmem65, Pld3, Retreg3, Prr15l, Fam114a1, Abcb9, Oaz2, Grhl1, Pde4dip, Tollip, Znfx1, Samd8, Tecpr2, Lhx3, Nkiras2, Celf6, Anks3, Vamp1, Runx1, Arhgap26, Tshz2, Tbx21, Gstm1, Rnf112, Tbc1d12,
Bin1, Snx29, Cog5, Snx20, Fgfr3, CXORF40A, Clasp1, B4galt2, Parva, Cyb5d1, C7ORF26, Ubn1, Trp53i11, Ankrd28, Snai1, Pgm2l1, Sstr5, ZNF449, Hdac5, Gpm6b, Prelid1, Ldlrad3, Tfeb, Dyrk2, Ect2,
FXYD6-FXYD2, Rrn3, Fbxw2, Tspan6, Atp1a2, Olfm4, Il17re, Ppp2r2a, Hdac4, Gripap1, Gpr68, Slco2b1, Thbd, SLC35E2B, Nat8l, Itga2b, Tjp1, Cmip, F11r, Ern1, Clybl, Herc2, Ppp2r2c, Srek1ip1, Poldip3,
Urb1, Glyctk, Fignl2, Fut4, Unkl, Zg16, Rad51d, Ttc13, Kif1c, Clca1, Sh2d5, Pax6, Faxc, Pla2g4e, Snx27, Nudt13, Mbtd1, Engase, Caskin1, Specc1l, Ryk, Plxnb2, Fam135b, Scnn1b, Mterf4,
Madd, Nacc2, Sdc1, Krt73, Wwtr1, Myt1, Cdca7, Ranbp10, Nrg2, Emilin3, Morc3, Nfam1, Traf3, Igf2bp1, Slc16a14, Klhdc10, Otof, Myo15a, Ccnyl1, Slc22a3, Pde3b, Phax, Cgrrf1, Pkd2, B3gnt2,
Mfap3l, Ky, Ppp1r3b, Myo6, Pank1, Slc2a8, Tmem170b, Fzd2, Mapt, Ppp1r12a, Ltbp4, Oaz1, Jazf1, Popdc1, Myd88, Nfix, Myh10, Stip1, Rgs3, Grik3, Slc17a7, Foxq1, Rapgef1, Tbc1d22b, Slc30a7,
Clcn7, Csmd2, Spred2, Socs4, Aadacl3, Adamts16, Pcdh1, Me1, Cnot4, Adam11, Tmem229b, SERF1A, Tmem63c, Pitx3, Btf3l4, Aff4, Rnf26, Mapk4, Sv2b, Panx2, Insr, C10ORF76, Fads6, St8sia1, Ttbk1,
Agpat5, Amz1, Arpc4, Prrt4, Cbx7, C11ORF58, Sertad2, Lysmd4, Kcnk10, Klhl14, Tlx3, Zfp276, Olfml2a, Adipor2, TMEM105, Alpl, Tbc1d14, Dysf, Zyg11a, B4galt5, Ndor1, Lpp, D130043K22Rik, Tmem186, Slc25a22,
Lemd3, Hoxc5, Cemip2, Wnt8a, Furin, Tgfbr3, Pitpnm3, Kcnip3, Chsy1, Srcin1, Icosl, Ppargc1b, Pla2g2f, Ap1s1, Lmln, Xylt2, Naa40, Sertm1, Hpse2, Wbp2nl, Tmem97, Asap1, St8sia2, Cenpp, Nipal3,
Ciapin1, Tinag, Parp16, Helz, Ankrd13b, Scamp1, Slamf8, Tm9sf3, Vsx2, Ppm1f, Limch1, Brinp2, Casr, Rimklb, Notch3, Ankrd10, Zfp512b, Gpt2, Nup58, Sgpl1, Cebpa, Pcyt1b, Nbl1, She, Fut7,
Fstl4, Dot1l, Tmppe, Phc2, Klhdc7a, Mettl8, Eln, Atp11a, Mpdu1, Rybp, Ube2k, Cdkn2b, Cep41, Traf7, Mef2a, Pi4k2a, Vax1, Ece2, Stmn3, Tmem86a, Gpr173, Slc2a3, Fam217b, Gprin1, Lbh,
Trim7, Tctn1, Syngap1, Ankrd33b, Sec16b, Mitf, Kctd15, Map7, Uaca, Pde10a, Pcnp, Stum, Lemd2, Slc22a5, Gas7, Hoxb3, Ctnnd1, Rab30, Grb2, Dnaaf5, Prkd3, Rbms2, Rassf10, Gna12, Snx6,
Zdhhc9, Kdm7a, Slc5a3, Cabp5, Hcst, Erc2, Cldn3, Rgs6, Ptpn3, Esm1, Prnd, Hes5, Srpk2, Spast, Zbtb42, Ephb3, Shisal1, Nedd8, Ehd1, Unc5b, Mdga1, Atp2c1, Kdm4a, Pla2g4b, Klhl5,
Trak1, Kpna1, ZNF362, Elf4, Il20rb, Tnni1, Ank1, Csk, Hoxb4, Tnpo1, Zdhhc15, Glmp, Ctdspl, Adcy9, Ttc8, Rnf41, Man2a2, Mvd, Jade1, Ms4a10, Ube2ql1, Usp37, Btbd7, Drc3, Trim71,
Map9, Olig1, Rimkla, Tsen54, Inpp5d, Uqcc1, Spag6, Mtg2, Epha3, Prl, Gmeb2, Fbxl18, Bak1, Rcc1l, Dusp2, Cxcr1, Casc3, C22ORF46, Ctxn1, Psma1, Efnb1, Tcerg1l, Amotl1, Rita1, Fam120c,
Larp1, Rce1, Fxyd2, Galnt16, Ddit4, LINC00598, Klf9, Kctd2, Csnk1g2, Tmem150c, Hcar1, Hspd1, C10ORF105, Dync1i1, Mgrn1, Elavl3, Ino80d, Ercc2, Nutf2, Ppargc1a, Pikfyve, Dcaf11, Stk16, Sfmbt2, Fam131b,
Mrm2, Fkbp15, Dhx57, Trpm8, Spock2, Smim24, Mylk, Atp8b2, Eif4h, Pip4k2b, Szrd1, Pbx1, Thrb, Tmem185b, Zc3hav1, Slc48a1, Nol7, SERF1B, Kalrn, Dok7, Bend4, Zmiz1, Cdc123, Sh2b3, Ddhd1,
Zc3h12b, C17ORF80, Ptp4a2, Tmem101, Cdk14, Kcnj11, Hspa12b, Bod1, Jph2, Zbtb7b, Itgb3, Dnal1, Ffar3, Sarm1, SRRM5, Efna5, Mfhas1, Zfp592, Fbxo45, Cherp, Fam180a, Bicdl2, Itga2, CAPN14, Adig,
Them6, Lgsn, Ptar1, Creb3l3, Trpm4, Bbc3, Timp2, Ipcef1, Tent4b, Cipc, Thoc3, Gjd3, Phactr4, Foxp2, Cdca5, Bcl11b, Slc6a17, Galnt1, Tab1, Adamts15, Col5a1, Slc38a1, Igf1, Myo5b, Emc3,
Bahcc1, Tmem242, Rcan1, Larp4b, Rgs7bp, Fat2, Dgke, Prkn, Midn, Hcn2, Ap1s2, Tmed1, Il34, Npr3, Fam163a, Mgat3, Atpsckmt, Msx1, Dido1, Disc1, Arhgap11a, Ube2q1, Kcns1, Ptpn1, B4galt6,
Ensa, Thsd4, Tent2, Irak2, Gpr37l1, Akt2, Scly, Ildr2, Nhlrc4, Vps37b, Evi5l, Parm1, Arl4c, Lifr, Mpeg1, Pmepa1, Rap2b, Sbno1, Septin9, Mylk4, Mlh3, Fa2h, Adcyap1r1, Dzip1l, Sh3rf3,
Prelp, Hepacam, Opalin, Jph3, Smtnl1, Dpy19l3, Ppfia4, Atpaf2, Tigit, Kcnj12, Smyd5, Ap2b1, Sar1a, Pianp, Zfp365, Acvr2b, Phactr2, Cluh, Bach1, Rcsd1, Thap11, Gipr, Atp8a1, Gpsm1, Nek9,
Muc15, Etf1, Erf, Sema3g, Tysnd1, Pin1, Kbtbd11, Kif21b, Pds5b, Cavin1, ZNF135, Siglec1, Calm3, Adra2b, Zbtb47, Ptchd1, Arf3, Rhou, Plod1, Bmp8b, Celsr3, Casp3, Klf16, Mef2d, Hes6, Eeig2,
Plcg1, Slc49a4, Tlcd4, Nfya, Vamp2, Ube4b, Hoxd4, Susd6, Zhx3, Cilk1, Aqp6, Dele1, Cdk6, Dlgap2, Pald1, Ube2v1, Esrp2, Abcc5, Ralgps2, Slc38a12, Adamts9, Rcor1, Myo10, Lsamp, Gli3,
Tbrg4, Sycp2l, Tlr4, Slitrk3, Dnajc5, Ttc23, KIAA0930, Rmnd5a, Tet3, Eps15, Slc35a2, C9ORF47, Utp25, Fgr, Sox2, Tnrc18, Fbxo41, Mrnip, Il16, Chmp1a, Gfap, Nt5m, Sdr16c5, Igsf9, Ptpru,
Far1, Ssr1, Slc25a15, Mturn, Ip6k3, Dpp10, Cfap263, Erbb2, Nudcd3, Ntn1, Nnat, Cflar, Asgr1, Ttll2, Igbp1, Kdm3b, Ccnd1, Galnt14, Nxf1, Rnd1, Zfp507, Lpin1, Klhl13, Mapk10, Cyb561,
Dlx3, Mex3a, Cyb5rl, Amfr, Slc6a8, Rrp7a, Epha8, Rgsl1, Tmem248, Srgap3, Cldn2, Lrrc4, Clmn, Mcts1, Sh3d19, Itprip, Cramp1, Sdc2, Pwwp2b, Napa, Rab6b, Scube3, Smg5, Cgn, Pou6f1,
Ric8a, Pcgf3, Chrna2, Spty2d1, Pik3c2b, Map3k12, Sdk1, Fxr2, Grwd1, Ctsc, Sdr42e1, Zfp692, C16ORF52, Gm28042, Zfp704, Gramd4, Gcm2, Shank3, Adgrg5, Stx16, Mfap3, Pou4f1, Ptprj, Sh3tc2, Qsox1,
Gart, Leprot, Sgsm1, Cryba4, Ccdc70, Rasl12, Sfxn5, Rbm14, Emd, Shank2, Ube2r2, Entrep1, Gtf2h1, Slc25a19, Pappa, Gcc1, Scn4b, Csnk1d, Maml3, Tdrp, Calm1, Dclk1, Scn1a, Zfp697, Olig2,
Lsg1, Tmem132d, Slc71a2, Susd5, Gpat4, Lrtm2, Rnasel, Cldn19, Rarg, Alkbh7, Ankle2, Spdef, Cttnbp2nl, Adamts5, Tgfbr1, Iba57, Il6ra, Galc, Zfp112, Tcf20, Agap2, Tubb4a, Slc35a4, Nap1l1, Gpr160,
Jam3, Stom, Mapk11, Smco3, Ykt6, Numbl, Mrpl45, Foxi2, Iqcg, Ap3s2, Fam221b, Slc25a13, Ube2l6, Hoxd1, Zfp410, Onecut2, Bysl, Rnd2, Lpgat1, Sod2, Nkain2, Srek1, Pros1, Sys1, Mapk9,
Nfatc3, Sez6l, Itpr1, Gpr26, Apobec2, Slc39a13, C6ORF89, ZACN, Slfn5, Lsm14b, Fktn, Garin1b, Arhgdia, Rxra, Naa30, Kcnt1, Gid8, Manba, Slc41a1, Efnb3, Foxn3, Atg4b, Ppp2r5d, Adarb1, Mavs,
Gabarapl1, Kazn, Klhl29, Atxn7l3, Mpp7, Barx1, Usp14, Fam241a, Grina, Emsy, Man2a1, Tmem129, Serpine1, Lyrm2, Apold1, Akna, Atoh8, Ffar4, Sema3d, Fam177a, Sgpp2, Iqcj, Myof, Tbc1d10b, Grm5,
Sox12, Nalcn, Pla2g3, Vps13c

Gene list: mmu-miR-3093-5p
